Organism: Mus musculus
Source: miEAA, GO Annotations indirect mature

microRNAs (12):
- mmu-miR-149-5p
- mmu-miR-1896
- mmu-miR-1950
- mmu-miR-298-5p
- mmu-miR-3064-5p
- mmu-miR-3085-3p
- mmu-miR-3087-3p
- mmu-miR-3470b
- mmu-miR-5101
- mmu-miR-669b-5p
- mmu-miR-709
- mmu-miR-9-5p

microRNA set: aspartic endopeptidase activity, intramembrane cleaving (GO:0042500)
